Gene set: ARRB2
Organism: Homo sapiens
Source: Harmonizome dataset Hub Proteins Protein-Protein Interactions
Set type: hub protein
Association: protein-hub protein associations from aggregated protein-protein interaction data
Measurement: association by data aggregation
arrestin, beta 2. Members of arrestin/beta-arrestin protein family are thought to participate in agonist-mediated desensitization of G-protein-coupled receptors and cause specific dampening of cellular responses to stimuli such as hormones, neurotransmitters, or sensory signals. Arrestin beta 2, like arrestin beta 1, was shown to inhibit beta-adrenergic receptor function in vitro. It is expressed at high levels in the central nervous system and may play a role in the regulation of synaptic receptors. Besides the brain, a cDNA for arrestin beta 2 was isolated from thyroid gland, and thus it may also be involved in hormone-specific desensitization of TSH receptors. Multiple alternatively spliced transcript variants encoding different isoforms have been found for this gene. [provided by RefSeq, Mar 2012] (NCBI Entrez Gene Database, 409)
Link: http://www.ncbi.nlm.nih.gov/gene/409

Genes (313):
MYO1C, RPS4X, DDX27, THRAP3, ACTBL2, MYOCD, AFDN, ANXA2, PHKA2, KPNA3, ILF3, YBX3, HIPK3, ADRB2, YWHAB, HNRNPR, C1QBP, RAB11FIP5, RPN2, PPM1A, HSPA1A, SPIN3, VIM, CSNK2A2, AGTR1,
ALYREF, ARRB1, HSPA5, PRMT5, RPL6, NTS, NPM1, MAPK1, NTSR1, MAPK3, POLR1C, DDX1, LIMA1, NAP1L1, RPL35, NOP56, CTNNA1, TCOF1, RPL7L1, HNRNPH1, EFTUD2, DVL2, CAPN1, MOB1A, EIF4B,
TUBA8, CSNK1A1L, OPRD1, FZD4, IKBKB, TUBB4B, ACTG2, FLNA, AP3B2, VCP, SCYL2, H2AX, ERH, CLTC, SNRPD1, H2BC17, AP3D1, AP3B1, SMARCC2, MYL6, ARF6, PABPC1, RPL36, PRMT1, CSNK2A1,
DDX5, TRIM28, RPL30, RPL4, CAMK2D, MYH10, HNRNPH2, RBM10, RPL28, RPS6, TUBA1A, H1-10, RPA1, LRP11, BOLA2, HDGFL2, RPS27A, XRCC5, LHCGR, S100A9, SF3B1, UBB, CHUK, BOP1, MAPK10,
SF3B3, CDK4, ARHGEF12, MYH9, AP2A2, FBL, RPLP2, SF3B2, ZRANB2, HDAC2, RPL3, ARHGEF6, IGF2BP1, HSPA8, DHX15, HSPA6, RPL31, MAPK9, PRP4K, RPLP0, SPIN1, SLC9A5, RPL35A, HTR2C, ENG,
RAB5C, RPL7, HNRNPA0, CAPZA1, RPS7, PDE4D, CLTB, TUBB4A, MAP3K7, PTAFR, EPB41L3, NOP10, TAB1, WDR26, TUBA3C, ARR3, PTBP1, VPS35, GSK3B, PPM1B, CAMK1G, MAP3K1, GSN, ARHGEF11, MAP3K5,
NEDD4, TUBB2A, CUL5, TUBA1C, NAA10, PABPC4, P4HB, RPS19, AP1B1, HNRNPU, CDK7, LBR, DKC1, BSN, MAP3K14, H1-1, POLR1B, AP2M1, COPRS, RALGDS, YWHAE, RAF1, DDX3X, HNRNPC, CTTN,
H1-2, SRRM2, SDHA, ARHGAP21, STC2, PFKFB3, RPL11, WDR77, TUBA4A, PPP2R2B, SNRPD2, ARPC5L, UBA52, CDK3, SDC3, NFKBIA, CYTH2, MAP2K1, MCM3, AVPR2, PKM, POLR2E, TMPO, MDM2, RPL22,
TRAF6, DBN1, TGFBR3, DYNC1H1, MAP1B, RPLP1, RANGAP1, CDK13, MED8, YWHAG, CTNND1, ARRB2, OXTR, NOLC1, EIF2AK4, CHRM2, POLR1F, UBC, KCNAB1, PPP1R12A, H2AC21, HTATSF1, RPS3A, HNRNPD, WEE1,
KPNB1, FFAR4, G3BP2, EEF1A2, C5AR1, CENPF, CAPZA2, NUCLEOLIN, RPS17, SPTAN1, NDUFS7, CDC42, RPL21, CFL1, PABPC3, HNRNPK, FASN, SERBP1, DGKZ, AP2B1, RPS13, CTPS1, TUBB3, HNRNPF, MRPL44,
YBX1, RPL14, TRPV4, RPL19, YWHAH, SAG, KPNA4, TRH, RPL26, PAK5, HNRNPA1, NSUN2, PPP2R1A, HNRNPM, SPTBN1, MAP2K4, CLTA, XRCC6, AKT1, CLIC1, STK38, ACTB, BCLAF1, STAT1, RPL12,
RPL15, GAPDH, RPL7A, ITCH, CALM1, PPIA, TMOD3, CCT6A, SRPK2, DUSP16, MRPL43, CXCR4, NKTR, CPNE1, RPS8, POTEKP, ARHGAP17, HSPA1L, CLNS1A, NONO, SPINDOC, PES1, CSN2, UBR5, PIK3C2A,
DCD, SFPQ, HSP90AB1, AP2A1, EEF2, RPL18, ACTC1, POLR1A, EEF1A1, LEO1, RPS3, DGKE, YWHAQ
